DNA-7-methylguanine glycosylase activity
Arabidopsis thaliana, Gene Ontology annotations

Catalysis of the reaction: DNA containing 7-methylguanine + H2O = DNA with abasic site + 7-methylguanine. This reaction is the hydrolysis of DNA by cleavage of the N-C1' glycosidic bond between the damaged DNA 7-methylguanine and the deoxyribose sugar to remove the 7-methylguanine, leaving an abasic site.

Identifier: GO:0043916
Parent terms: is a alkylbase DNA N-glycosylase activity
Aspect: molecular function
Evidence codes: IBA biological aspect of ancestor

Genes annotated directly (2):
- AT3G50880 (DNA glycosylase superfamily protein): enables, IBA
- AT1G75230 (DNA glycosylase superfamily protein): enables, IBA
